Organism: Arabidopsis thaliana
Source: Gene Ontology annotations
Aspect: biological process
Evidence codes: IEA electronic annotation

Genes annotated directly (3):
- ATI1 (mesoderm induction early response protein): involved in, IEA
- ATI2 (mesoderm induction early response protein): involved in, IEA
- BI1 (BAX inhibitor 1): involved in, IEA

GO term: substrate localization to autophagosome
The localization process by which an autophagic substrate is delivered to a forming autophagosome.
Identifier: GO:0061753
Synonyms: substrate sequestration to autophagosome; substrate sequestration to phagophore
Parent terms: is a establishment of localization in cell; part of autophagosome assembly
